Organism: Homo sapiens
Source: Probes & Drugs

Targets (14):
- IL1R1 (interleukin 1 receptor type 1): cellular pActivity 6.14
- PRKCA (protein kinase C alpha): cellular pActivity 6.33
- PRKCB (protein kinase C beta): cellular pActivity 6.33
- PRKCD (protein kinase C delta): cellular pActivity 6.33
- PRKCE (protein kinase C epsilon): cellular pActivity 6.33
- PRKCG (protein kinase C gamma): cellular pActivity 6.33
- PRKCH (protein kinase C eta): cellular pActivity 6.33
- PRKCI (protein kinase C iota): cellular pActivity 6.33
- PRKCQ (protein kinase C theta): cellular pActivity 6.33
- PRKCZ (protein kinase C zeta): cellular pActivity 6.33
- PRKD1 (protein kinase D1): cellular pActivity 6.33
- PRKD3 (protein kinase D3): cellular pActivity 6.33
- TLR7 (toll like receptor 7): cellular pActivity 6.58
- TNFRSF1A (TNF receptor superfamily member 1A): cellular pActivity 6.11

Compound: PD242933
